Organism: Rattus norvegicus
Source: Alliance of Genome Resources disease annotations
Evidence codes: IEA electronic annotation

Associated genes (2):
- Ccl5 (C-C motif chemokine ligand 5): marker via orthology, IEA based on CCL5 (Hsa)
- Mbl2 (mannose binding lectin 2): marker via orthology, IEA based on MBL2 (Hsa)

Disease: bronchopneumonia
A pneumonia involving inflammation of lungs that begins in the terminal bronchioles, which become clogged with thick mucus that forms consolidated patches in adjacent lobules. It is caused by bacteria and viruses.
Identifier: DOID:12375
Synonyms: Bronchial Pneumonia; Bronchial Pneumonias; Bronchopneumonias; chest infection - bronchopneumonia; lobular pneumonia
Parent terms: is a bronchial disease; is a pneumonia
